Organism: Homo sapiens
Source: Harmonizome
Significance values for all gene-SNP pairs testing likelihood that SNP affects gene expression

chr5_149140621_C_T_b38: ABLIM3
  SNP on Chromosome 5 (Genotype Tissue Expression, rs11739374)
chr2_190276557_C_T_b38: HIBCH
  SNP on Chromosome 2 (Genotype Tissue Expression, rs2136566)
chr5_146100495_C_CATT_b38: LARS1
  SNP on Chromosome 5 (Genotype Tissue Expression, rs71581854)
chr16_1456033_C_A_b38: CCDC154
  SNP on Chromosome 16 (Genotype Tissue Expression, rs35286517)
chrX_1270360_C_T_b38: CSF2RA
  SNP on Chromosome X (Genotype Tissue Expression, rs112476450)
chr6_31157072_C_T_b38: CCHCR1
  SNP on Chromosome 6 (Genotype Tissue Expression, rs3130453)
chr11_47048874_G_C_b38: CSTPP1
  SNP on Chromosome 11 (Genotype Tissue Expression, rs17787966)
chr4_67613134_C_A_b38: UBA6
  SNP on Chromosome 4 (Genotype Tissue Expression, rs11943533)
chr14_50143434_C_T_b38: VCPKMT
  SNP on Chromosome 14 (Genotype Tissue Expression, rs10483600)
chr7_3436698_G_A_b38: SDK1
  SNP on Chromosome 7 (Genotype Tissue Expression, rs10235617)
chr2_240598644_T_C_b38: GPR35, CAPN10
  SNP on Chromosome 2 (Genotype Tissue Expression, rs55878652)
chr16_23516802_T_C_b38: EARS2
  SNP on Chromosome 16 (Genotype Tissue Expression, rs4967958)
chr11_57548166_C_T_b38: SMTNL1
  SNP on Chromosome 11 (Genotype Tissue Expression, rs2729368)
chr2_127618443_C_T_b38: MYO7B
  SNP on Chromosome 2 (Genotype Tissue Expression, rs1852708)
chr7_73829456_T_G_b38: METTL27
  SNP on Chromosome 7 (Genotype Tissue Expression, rs4717822)
chr2_3471628_T_A_b38: TRAPPC12
  SNP on Chromosome 2 (Genotype Tissue Expression, rs12714378)
chr7_158797637_T_C_b38: ESYT2
  SNP on Chromosome 7 (Genotype Tissue Expression, rs2602555)
chrX_49290882_C_A_b38: GAGE12J
  SNP on Chromosome X (Genotype Tissue Expression, rs12851659)
chr20_35630751_G_C_b38: CPNE1
  SNP on Chromosome 20 (Genotype Tissue Expression, rs12481228)
chr8_42597467_C_T_b38: SMIM19
  SNP on Chromosome 8 (Genotype Tissue Expression, rs2974304)
chr15_55765618_C_T_b38: PRTG
  SNP on Chromosome 15 (Genotype Tissue Expression, rs11071208)
chr5_56946496_C_T_b38: SETD9
  SNP on Chromosome 5 (Genotype Tissue Expression, rs1550821)
chr4_184716264_C_T_b38: CENPU
  SNP on Chromosome 4 (Genotype Tissue Expression, rs2077205)
chr2_33478721_C_T_b38: RASGRP3
  SNP on Chromosome 2 (Genotype Tissue Expression, rs57655227)
chr9_129155255_G_T_b38: PTPRA
  SNP on Chromosome 9 (Genotype Tissue Expression, rs1107328)
chr17_45492404_C_T_b38: PLEKHM1
  SNP on Chromosome 17 (Genotype Tissue Expression, rs62065448)
chr18_9488706_C_T_b38: REPS1
  SNP on Chromosome 18 (Genotype Tissue Expression, rs7241781)
chr16_3040133_C_T_b38: BICDL2
  SNP on Chromosome 16 (Genotype Tissue Expression, rs2878533)
chr1_74735013_T_C_b38: CRYZ
  SNP on Chromosome 1 (Genotype Tissue Expression, rs3806160)
chr2_24124223_A_C_b38: FAM228B
  SNP on Chromosome 2 (Genotype Tissue Expression, rs73920010)

Collection: GTEx eQTL 2025
